Organism: Homo sapiens
Source: DisGeNET, all sources
Class: Sign or Symptom

Score 0.3 or more (1):
MTHFR

Score below 0.1, mostly text-mined (5):
NCAN, GJB2, IL4, IL4R, MMP1

Disease: Deafness, Sudden
UMLS: C1148477
